Organism: Homo sapiens
Source: Harmonizome dataset GAD Gene-Disease Associations
Set type: disease
Association: gene-disease associations curated from genetic association studies
Measurement: genetic association by data aggregation from genome-wide association and other genetic association studies

Genes (11):
IRF4 CDK10 EXOC2 KIRREL3 FANCA OCA2 TPCN2 CDK5RAP1 HERC2 SLC45A2 MC1R

Gene list: hair color
Color of hair or fur. (Experimental Factor Ontology, EFO_0003924)
